# SB-216995

Organism: Homo sapiens
Source: Probes & Drugs

Targets (6):
- MAPK14 (mitogen-activated protein kinase 14): biochemical pActivity 7.34
- MAPK12 (mitogen-activated protein kinase 12): biochemical pActivity 7.34
- ALOX5 (arachidonate 5-lipoxygenase): cellular pActivity 4.0
- PTGS1 (prostaglandin-endoperoxide synthase 1): biochemical pActivity 4.29
- MAPK13 (mitogen-activated protein kinase 13): biochemical pActivity 7.34
- MAPK11 (mitogen-activated protein kinase 11): biochemical pActivity 7.34
